Organism: Macaca mulatta
Source: Gene Ontology annotations
Aspect: biological process
Evidence codes: IBA biological aspect of ancestor; IEA electronic annotation

Genes annotated directly (5):
- SNAPC5 (small nuclear RNA activating complex polypeptide 5): involved in, IEA
- F6TR90: involved in, IBA
- SNAPC3 (small nuclear RNA activating complex polypeptide 3): involved in, IBA
- ZC3H8 (zinc finger CCCH-type containing 8): involved in, IEA
- SNAPC1 (small nuclear RNA activating complex polypeptide 1): involved in, IBA

Genes annotated directly: involved in, IBA; IEA (6):
ICE1, ELL2, ICE2, ELL, ELL3, SNAPC4

GO term: snRNA transcription by RNA polymerase II
The synthesis of small nuclear RNA (snRNA) from a DNA template by RNA Polymerase II (Pol II), originating at a Pol II promoter.
Identifier: GO:0042795
Synonyms: snRNA transcription from Pol II promoter; snRNA transcription from RNA polymerase II promoter
Parent terms: is a transcription by RNA polymerase II; is a snRNA transcription
